Relations of Homo sapiens TRIM59 in MSigDB transcription factor motif sets, through Pathway Commons

TRIM59 has its expression controlled by SP1; TCF3.